GO term: macromolecule depalmitoylation
Species: Homo sapiens
Database: Gene Ontology annotations
Description: The removal of palymitoyl groups from a macromolecule.
Identifier: GO:0098734
Parent terms: is a macromolecule deacylation
Child terms with annotated genes: protein depalmitoylation (6)
Aspect: biological process
Evidence codes: IEA electronic annotation

Genes annotated directly: involved in, IEA (9):
ABHD12 ABHD13 CLN5 CPT1C DESI1 DESI2 LYPLA2 LYPLAL1 PPT2

Further genes annotated to more specific terms (6):
ABHD10, ABHD17A, ABHD17B, ABHD17C, LYPLA1, PPT1
